Organism: Homo sapiens
Source: ChEA3 tissue library, other lower GI
Content: genes co-expressed with the factor in samples of this tissue

Co-expressed genes (300):
ARL6, GPRASP3, METTL4, ZFP37, CATSPERE, ZNF214, TRUB1, RP11-64D22.1, DCAF16, AC008914.1, GOPC, MYNN, B3GALNT1, VCPKMT, POLI, EFCAB7, DIMT1, IFT80, RP11-30L15.4, CTD-2623N2.3, TUBE1, TGDS, TMEM267, TIGD7, RBM7,
TAS2R20, RP13-210D15.8, RP3-468K18.6, RP11-724O16.1, RP11-611L7.2, ACTR6, ERGIC2, ZNF732, U2SURP, MBLAC2, SYT15, FOXD4L5, ZBTB26, FGFR1OP2, PEX3, ZNF354C, GLMN, COMMD2, POLE2, ATG4C, JRKL, ZNF781, ZNF449, RFXAP, RP11-210N13.1,
VN1R83P, AC079753.4, RWDD4, SEPTIN14, OSTCP1, ZNF326, TRIM60P18, ZNF726, ZBTB6, CTD-2561J22.2, WDR35, ZNF92, ZNF680, AACSP1, ZDHHC17, MIER1, ZNF730, GNPDA2, AMMECR1, SLC25A36, CCNJ, ERVFRD-3, CTC-493P15.2, RP11-258C19.4, RP11-526D8.11,
CTAGE7P, SFPQ, FPGT, RP11-678L1.1, EPM2AIP1, EIF3EP1, DCAF17, BNIP3P17, RBAK, ZNF595, ZFP1, FANCL, BBS10, ETAA1, WDR5B, RP11-255H23.5, YWHAZP4, ZNF230, RRAGB, MTERF3, CTD-2062F14.2, NR2C1, BCLAF1, CNEP1R1, C18orf54,
MTX3, STAM2, PHF6, ZNF572, CCDC82, EMC2, SET, NXT2, TIPRL, PARPBP, MOB4, NECAB1, RP11-474D14.2, RP11-110I1.5, RP4-800G7.3, NOXRED1, AEBP2, RP11-242D8.2, AC069282.6, VN1R81P, PURB, RP11-562I5.2, TRMT13, RP11-326C3.16, ZBED8,
SRSF10, DUS4L, CHORDC1, UBE2V2, CALM2P2, RP11-478C6.6, TAF5, SLC22A16, TAF1A, PDE6C, CCNC, ZNF878, ZNF658, ANKRD13C, INSL4, ZNF833P, NAA16, ZNF260, ELOCP19, AC007000.10, RNF146, RP11-562I5.1, DSCC1, ZFP2, BMI1,
SAXO6, FAM76B, GTF2A1, TMEM263, RP11-573M3.3, RP11-397J20.1, SOCS4, CARF, CEP85L, RP11-382D8.3, TTC14, NIPSNAP3B, IFT25, ZNF10, B3GLCT, KIAA1586, RP11-686D22.3, POT1, KATNAL1, QKI, DDX6, RANP4, PARP11, AC008746.5, ZBTB33,
SPATA2P1, PCNP, SYCP2, MBIP, RP11-458F8.1, TAS2R10, CRYZP1, PATE2, SLC25A40, MANEA, GEN1, RP3-382I10.7, KLHDC1, SMIM17, RIOK2, ZNF107, MZT1, FCF1P2, GOLGA8J, RFTN2, DPY19L2P4, SMC5, RP11-517P14.7, PMP2, RP11-603J24.9,
HDAC2, RP11-390G14.1, SGPP1, ZNF443, RP1-7G5.5, IPO7, DENR, CHIC1, ZNF117, PMS1, LRRC40, NFYB, CUL5, HAT1, RP11-586E1.1, DPY19L2P1, NHS, CGGBP1, PPP6C, SLC68A2P, SUV39H2, SYNCRIP, POLR2KP1, PCDHB12, YIPF6,
MTND5P28, FXR1, MYBL1, RNFT1, RP11-1365D11.1, TMEM167A, SPCS3, PTAR1, ZNF300, BMS1P16, PRPF40A, FANCB, ELOVL4, ZNF84, DCD, ZNF770, ZNF491, ZNF25, RIMOC1, SPIN3, SETDB2, THOC1, TRA2A, MICU3, ZBED5,
ELMOD2, TEX30, TSLIG3B, TRAPPC6B, TAS2R14, DHX36, CTA-246H3.11, RP11-192M23.1, VPS26A, CCDC117, APPBP2, LRRC70, KLHL7, NAP1L1, SCML2P2, HECTD2, SMARCAD1, TMEM167B, ACSBG2, UBLCP1, ZFYVE16, UBE2K, FBXO11, GOLT1B, RAB6C,
UBE2D1, LRRC39, RP11-797H7.1, POLR3F, HELQ, TTC33, FAM199X, SPATA31H1, MSTN, ING3, NUDT21, MSANTD3-TMEFF1, RAD23B, PPAT, EEF1AKMT2, BIVM, GPR180, ERI1, ZNF182, TIMM9P2, SIKE1, EIF1AX, ARPP19, ZNF682, EIF4EP1

Transcription factor: ZNF501 (zinc finger protein 501)
